Relations of Homo sapiens NOG in MSigDB transcription factor motif sets, through Pathway Commons

NOG has its expression controlled by AR; CUX1; ESRRA; FOXC1; FOXJ2; GATA6; HAND1; HNF1A; HNF4A; HOXA9; IRF1; IRF7; LEF1; MEF2A; MEIS1; MSX1; NFE2L2; NR3C1; NR6A1; OR5I1; PBX1; PITX2; POU1F1; POU3F2; RORA.
NOG has its expression controlled by TBP; TEAD1; ZHX2; ZIC2.